primary ciliary dyskinesia 7
Drosophila melanogaster, Alliance of Genome Resources disease annotations

A primary ciliary dyskinesia that is characterized by autosomal recessive inheritance with chronic respiratory infections, chronic sinusitis, recurrent bronchitis, and pneumonia beginning in infancy or early childhood and has material basis in mutation in the DNAH11 gene on chromosome 7p21.

Identifier: DOID:0110605
Synonyms: CILD7; DNAH11-RELATED CONDITION; primary ciliary dyskinesia 7 with or without situs inversus
Parent terms: is a primary ciliary dyskinesia
Evidence codes: IEA electronic annotation

Associated genes (2):
- CG3339 (uncharacterized protein): implicated via orthology, IEA based on DNAH11 (Hsa)
- Dhc93AB (Dynein heavy chain at 93AB): implicated via orthology, IEA based on Dnah11 (Mmu)
